ZNF718 human tf ARCHS4 coexpression
Homo sapiens, Enrichr library ARCHS4 TFs Coexp

Set type: genes whose expression correlates most with the named gene across public RNA-seq samples
Resource: http://amp.pharm.mssm.edu/archs4

Genes (299):
ZGRF1, LINC02210, RBM45, RPL15P3, RP11-504G3.4, HMGB3P17, KLHL7, HCAR1, POLG2, TMSB15A, CHRNA7, CEP164P1, STMN1, ZNF195, TMEM213, NPAP1P2, NANOG, TRMT10B, MRPL48, NPFFR1, TPTE2P2, LRR1, ZNF417, FANCL, CD99P1,
BMS1P2, YTHDF3, RP5-1056L3.3, FAM153CP, CHEK2, TSSC2, DEFB109A, ARMC10, GPR148, RP11-820K3.3, RPL7P41, RP11-286N22.8, RP11-403I13.4, ZNF843, ZNF345, MPLKIP, ZNF665, RP11-159F24.2, AC005176.2, PCDHB13, RP11-365F18.3, AAMDC, ZNF714, SPC25, ZNF793,
C2orf92, RPL21P127, PLEKHD1, VPS29, KRTAP9-6, SYF2, ZNF518A, F2RL3, RP11-217O12.1, RPL17P2, RP11-226E21.4, ZSCAN2, RO60, AFG2A, AC005779.2, ZNF382, RPL30P13, SPDYE11, ZNF766, OLAH, PFN1P3, ZNF43, OR7E94P, ZNF713, BMS1P3,
LINC00674, FBXO48, ZNF969P, UQCRHL, GSTA7P, LINC03042, RP11-307A17.2, SDHAP1, ZNHIT3, TMSB15B, CYP3A43, AL354828.2, RP5-1000K24.2, PDE11A, EIF4E, ZNF253, HDAC2, ORC4, CCDC150, METTL21EP, ZNF681, AP005901.1, PSMD9, KCNMB3, FRG1HP,
VN1R85P, MRPL42, RP11-308D16.2, AP003068.18, CALM2, ORC6, RAMAC, ZMYM6, XKR9, CXADR, SCAMP1, AC068279.3, ZNF814, ANKRD10, CTD-2542C24.2, RP11-570L14.1, FAM182B, SVIP, CTC-303L1.1, ZNF674, RP11-33B1.1, GET1, SNX18P26, RP11-252A24.2, PDIK1L,
RP11-84A14.6, YWHAQP5, SNUPN, SIGLEC11, ZNF260, BNIP3P28, OR2C3, PRIM2, SPDYE9, ZC3H12D, MARVELD3, NME6, KLF7P1, TSLIG3C, ZNF506, RP11-2I17.1, PDCD6IPP2, CENPK, GNB5, BRCA2, PDCL3P6, RP11-849F2.7, MORN3, ZNF610, ERV3-1,
ADGRD2, ZNF891, APOBEC3G, UBE2N, DLEU1, SINHCAF, HNRNPDL, RMI1, MYCBP, EXOSC8, ZNF850, GEMIN6, S100PBP, PCDH11Y, SRP9, RP11-382B18.5, AC110615.1, RP11-566K19.12, DEPDC4, NPM1P33, ZBTB8B, AC011290.5, CBX3P5, CTD-2104P17.1, DECR2,
DCLRE1C, XX-FW81066F1.2, SWSAP1, ZNF418, TFAP2D, ZNF876P, GLUD1P6, RCN2, SLC9A4, PREX2, CTD-2521M24.13, TAFA2, RPL3P2, ZNF486, RP4-701O16.5, SLC36A2, ZNF813, ZNF100, RP4-673D20.3, AC016582.2, AC110926.4, HNRNPA3P2, PKD1L2, SCIMP, PAIP2,
SSX3, RP11-169L17.3, LRRC74B, ZNF273, ZNF567, CLEC4C, ZSCAN12, AC004381.8, OPHN1, CBX5, TADA2A, SYNJ2BP-COX16, LRRC74BNL, FRMD8P1, RP11-23J9.7, ZSCAN32, COX20, SERF1A, MED28, AL365202.1, SPMIP8, ZKSCAN3, SUZ12P1, ZNF738, IL17REL,
GCM2, GTF2IP7, AL138706.1, RP11-74M13.4, IPO5P1, ZNF788P, RP11-15H20.8, IFT22, MRI1, HAUS1, ZNF283, BMS1P7, CABP4, MMS22L, RP11-885B4.2, OR8B5P, MPV17L, RBBP4P1, ABCB9, ZNF525, SLC35E3, PRIM1, MDM4, ABRAXAS1, RP11-141C7.2,
CASP8AP2, BMS1P1, AL049794.1, ZNF716, DSTNP2, SRP14, CTD-2547E10.6, ZMAT5, TBL1XR1, ZNF826P, HLA-L, RP11-141C7.5, AC019097.7, FAM221B, HELLS, SRSF3, RP11-428P16.3, AP4S1, CLSTN2, AKAP5, AC016712.1, SCML2, SSBP2, TMEM68, ZNF566,
CDRT4, RP11-506B6.7, GUSBP2, RP3-449O17.1, LRRTM4, CASP16P, SNX16, AC010547.9, SLC71A3P, ZNF141, RP11-574E24.3, ZNF626, ENPP7P14, GLB1L3, PCDHA4, PARGP1, AC005014.5, RBBP4, ZNF321P, ZNF99, MAD2L1, CRIPTO3, GYG2P1, ZFP42
